Phenotype: Distal renal tubular acidosis
Organism: Homo sapiens
Source: Human Phenotype Ontology gene annotations
A type of renal tubular acidosis characterized by a failure of acid secretion by the alpha intercalated cells of the cortical collecting duct of the distal nephron. The urine cannot be acidified below a pH of 5.3, associated with acidemia and hypokalemia.
Identifier: HP:0008341
Synonyms: Renal tubular acidosis, type I
Parent terms: is a Renal tubular acidosis

Genes with this phenotype in their diseases (7):
- CLDN16 (claudin 16): renal hypomagnesemia 3 (OMIM:248250, 6/7)
- CA2 (carbonic anhydrase 2): autosomal recessive osteopetrosis 3 (OMIM:259730, 2/2); Osteopetrosis with renal tubular acidosis (ORPHA:2785, frequent)
- HNF1B (HNF1 homeobox B): Medullary sponge kidney (ORPHA:1309, frequent)
- ATP6V1B1 (ATPase H+ transporting V1 subunit B1): renal tubular acidosis, distal, 2, with progressive sensorineural hearing loss (OMIM:267300, 8/8)
- SLC4A1 (solute carrier family 4 member 1 (Diego blood group)): renal tubular acidosis, distal, 4, with hemolytic anemia (OMIM:611590); autosomal dominant distal renal tubular acidosis (OMIM:179800)
- GATA3 (GATA binding protein 3): hypoparathyroidism-deafness-renal disease syndrome (OMIM:146255)
- ATP6V0A4 (ATPase H+ transporting V0 subunit a4): renal tubular acidosis, distal, 3, with or without sensorineural hearing loss (OMIM:602722, obligate)
